Gene list: EGR2
Species: Homo sapiens
Database: Harmonizome dataset JASPAR Predicted Human Transcription Factor Targets 2025
Description: early growth response 2. The protein encoded by this gene is a transcription factor with three tandem C2H2-type zinc fingers. Defects in this gene are associated with Charcot-Marie-Tooth disease type 1D (CMT1D), Charcot-Marie-Tooth disease type 4E (CMT4E), and with Dejerine-Sottas syndrome (DSS). Multiple transcript variants encoding two different isoforms have been found for this gene. [provided by RefSeq, Oct 2008] (NCBI Entrez Gene Database, 1959)
Link: https://ncbi.nlm.nih.gov/gene/1959
Set type: transcription factor
Association: target gene-transcription factor associations predicted using known transcription factor binding site motifs
Measurement: association by computational motif search

Genes (2500):
ASMTL, H4C15, PRKCA, POU3F1, ZNF787, DPEP3, CREBBP, RGPD2, GIGYF1, LRIG1, DAZAP1, POTEH, BCL11B, RASGEF1C, CFAP410, NAA38, BCLAF3, HCN2, BRD4, TMEM87B, USP12, POTEM, STK39, SEMA3G, CHD1,
PPP3CA, PNCK, FAM171A1, KCNMA1, TXNL4A, RBFA, MEX3D, GNAQ, PDGFA, LOC102724428, DCHS1, TCFL5, FBXL14, ADRA1D, ZBTB2, PURG, CNTN3, STRBP, TMEM271, DACH1, LRFN1, SYCP2, PTPRT, SETD5, ST3GAL2,
CERS1, ANKMY1, NRG3, SHANK3, SLC25A6, AHCTF1, WRN, ARHGAP21, AFF2, STON2, ZNF480, ZNF236, CALY, ASPNAT, CACNA1H, MMP16, CCDC85C, USF2, GSPT1, PMEPA1, ABL2, TENT4A, GRB10, FAM193B, MIA3,
GSE1, DLGAP3, MC5R, PDS5A, EGR3, SH3BP4, POGZ, TAF5L, MNX1, PGBD5, SULT4A1, IFFO2, ZNF667, ELFN2, CHD6, ATXN1, GPR153, BRD1, COLEC12, PCBP1, SLC39A13-AS1, SMCO4, KMT2C, CDYL2, USP48,
HECTD4, NOG, SHISA6, TMEM185A, TMCC1, PANX2, TSPY10, ANP32E, PTPRN2, NPPC, CTXN1, AKT2, ARHGAP12, OTUD7A, KMT5B, NHS, GPRIN1, CLASP1, ATP2B4, PPP2R3B, REV1, CARD10, LPAR1, AGPAT3, KCTD12,
PPP1R13B, ANKRD28, RORA, MVB12B, ISY1-RAB43, GPR68, LGI2, PRRT4, CHST9, URB2, FBXL3, MAGEA1, C2CD4C, CHSY1, ADCY9, ZDHHC9, FBXL16, GLIS1, CCDC40, SCO2, RAB40B, NXN, ADRA2C, MAP3K1, OCA2,
CDH2, PSMD13, SIRT3, PXDN, CD47, FMNL3, NOTCH1, CNOT12, LRP12, PCBP3, NKAIN2, BNC1, DNAJC14, IMMP2L, CHCHD7, TJP1, PTBP3, ELOF1, KCNJ4, GRID1, USP9X, PHF13, EPB41L4B, ATP2B1, MAP3K9,
KLHL21, UBE2Q1, QSOX2, RBFOX2, VDR, RAB3A, FAM124A, ARHGAP28, ADAMTS16, NKX6-2, COG1, PAXIP1, LNX1, PDZD8, HS6ST1, PHF21B, PURB, NCAPH2, KATNAL2, JAG2, HP1BP3, PARD3, EGLN3, RAPGEF1, OTUD4,
KCNJ11, KHSRP, FAM78A, ZNF200, FGFR2, PPP6R2, UBE2M, BLACAT1, MYO1E, KIF3B, CBLN1, TXNDC5, TAL1, WNT7B, ZMAT1, ADCK2, PLAG1, BRD3, LINGO3, IRF2BP2, MAFG, BICD2, ZMYND19, UNC79, BTBD7,
POLR2J3, SHANK1, NOL4L, SORCS3, EZH2, EIF4G3, MLLT1, DGKD, FOXD1, GIPC1, RHOT1, LRFN2, LMBR1, FOXP1, ZSWIM9, LAMA1, BEGAIN, TBCD, RGS12, SAMD1, SLC75A1, LONRF1, SP4, ZNF860, PLD6,
FAM217B, CTF1, ANKRD44, TRIM3, ETF1, PANK4, TCF3, TFDP1, KCTD9, PUSL1, REEP5, FGF22, PPP1R1B, ARHGAP39, NSD3, TSPAN7, IGDCC4, ST20-MTHFS, NR4A3, SLC7A5, PITPNM3, PDZD4, KCNH2, STK24, CHTF8,
DERPC, PHIP, CDK17, ARHGDIA, EMD, AFAP1, AKAP8, MYCBP2, PARD6G, MRPL40, CLPTM1L, DNAJC21, MAP2K3, SMURF1, TCEA2, KCNQ3, ANKRD17, YBX2, SLC35F1, MIPEP, FIGNL2, SAP130, DACT3, SCN1B, VEGFB,
NUP210, SH3RF1, THAP12, RBFOX3, TARBP1, ZFTRAF1, SEC16A, NME3, KLHL26, DISP2, DENND5B, SLC38A2, AGRN, SRRM5, SOX1, NANOS1, FAM131B, HDGFL3, PDE7A, DPEP2, DSCAM, FAM53B, MED13L, NRAS, HCN1,
LRP8, KANSL1L, PPTC7, GTPBP6, CRLF1, RNF212, POTEJ, OTUD5, RPUSD1, YWHAG, RASA3, QRICH1, RASGEF1A, FAM20C, PGP, ELOVL2, PLCD1, CBX7, SLC25A22, FAM53A, GIT1, SLIT3, CRH, ABLIM2, SEL1L3,
HOMER3, PANK3, DENND6B, MAP7D2, TCERG1L, USP32, STK10, CORO1C, TMEM18, HRH3, RAVER1, POLGARF, FSTL3, RNF208, TLE3, ADCY8, SLC25A23, LRRC3, RBMY1D, AATF, TOX2, KIAA0319, GALE, ZNF367, KCNA7,
LY75-CD302, ZNF605, CHFR, L1CAM, RCAN1, ARL4C, RGS7, HYOU1, GAK, DENND1B, CBX1, UBALD1, LRRN2, CORIN, HNRNPA0, CNKSR3, RPH3AL, B3GALNT2, DOK7, ABCD1, H2BC4, DVL1, SMIM10L2B, SELENOS, EPB41L2,
AGO2, ZBTB18, ILRUN, ATP9A, RBM14-RBM4, ZBED4, CACNA2D3, NTRK3, WIZ, SLC32A1, TXNDC11, GVQW3, MYO5A, RGS17, MYZAP, SLC2A13, ANKRD13D, ASXL2, GPR161, RELN, SMAD2, ICOSLG, SCUBE1, AHDC1, MEX3B,
GNA13, U2AF1, SYT7, OLFM2, ZFPM1, DPYSL4, THRB, LRRC4B, IRF2, NCKAP1, SPDYE10, HNRNPC, LMX1B, CHST1, KCNQ4, FOXK1, DOCK6, CADM4, SIX5, CASK, TMEM59L, MTRR, CFAP90, CLSTN1, TIGD5,
SH3PXD2B, NALF1, EPPK1, EIF2AK2, CABIN1, TMEM204, DCXR, SCML2, USP28, RNF126, HSPG2, RNASET2, PEMT, FAM174C, RCAN2, SIX4, RAB1B, CNOT6L, SLC7A1, RPL7A, MED22, PYCR3, WRNIP1, GABBR2, EML5,
NR3C2, PARP12, PKD1, TTC28, ST8SIA6, VAV2, PRICKLE1, EPS15L1, AUTS2, SLC6A3, H3C7, INHBB, HIPK2, NIN, RNF19B, TTC9, LRRC27, REPS1, ANKRD50, RAB33A, SAFB, ATG4B, THAP4, ARHGAP35, INSM1,
SS18L1, SIX2, IFT25, SHMT1, LAGE3, MAP1LC3B, TUG1, MORC2, FAM110C, TTC3, PIGP, ATOH7, INTS10, ELFN1, ANKRD29, ITPK1, KIAA0930, TSTD1, ADGRL1, TBC1D16, FNBP1, UBL4A, NFRKB, TTLL11, SHB,
MFSD12, UBE3C, DCUN1D2, SLC9D1, SORT1, JAZF1, TMEM129, TWIST1, DLGAP1, SP3, NOTCH2NLB, RNF103-CHMP3, TMEM175, ZNF652, GBA2, AMFR, CCNL2, RBPMS2, TUSC1, ACVR2A, LIMD2, NRXN2, FAM89A, IRF2BP1, CD24,
PRDM10, HNRNPD, MAPK1, PITPNA, MGAT4B, NBPF1, RCOR1, NFYB, TMSB15C, TMEM245, PIP4K2B, DKK3, ZFAND5, IER5L, POLR1D, SSH1, NPY4R2, CHCT1, ENTREP2, RSRC1, PLXND1, ARL8A, HHIP, SOX18, CMIP,
CLUL1, ZNF521, MED26, LMF2, MTCL2, LARP6, MAPK9, SUGP2, SYNDIG1L, CTDSPL, PPY, PIP4P1, FNIP2, RRAGC, MBOAT2, KIF13A, SDC3, COX6B2, SMARCC1, TTC9C, HNRNPUL2, PCDH10, SATB1, FAM50A, FLRT1,
SMG1, PYGO1, MECOM, MED13, EIF4A3, MAF, CMTM4, MNT, NACC2, VSTM2L, APEH, SLC17A5, LYPLA1, COXFA4L2, DNAAF3, RRAGD, GNG4, PTPN3, PALM2AKAP2, DENND4A, CCNI, MYO9A, SRSF2, GFOD1, RASGRP2,
RNF187, EGR1, JAK1, TOP2B, ID4, SYN3, KLF15, TMED1, GAD2, UXS1, UNKL, ADA, MADCAM1, WNT3A, MXD4, CPSF1, SMURF2, FOXQ1, MAP3K2, SMAD9, PHF2, ECHS1, SNED1, ARHGAP32, SHANK2,
PFN3, SAMD10, HNRNPU, CXCL14, PACS2, C1QTNF6, TMEM158, XYLT1, NPTX2, ENOX1, EIF3K, MAP4K1, GDF7, FCHSD2, RALGAPA2, KDM5B, ZNF248, SLC9A7, TFAP4, PXDC1, ZNF692, PSMA7, KLF13, RNF216, JUND,
PPP1R3F, PRSS12, SIVA1, SLC4A10, MAP6D1, TRIM33, FBXO31, FGFR3, GRIK3, FOXD2, GLDC, RAMP3, LDB2, MEAF6, NANP, TBX18, CEBPA, MYO10, RHOBTB1, ATRN, FOXJ3, TBC1D2B, SH2D7, TMEM187, POFUT2,
TOLLIP, ANHX, SRSF1, UBE3A, RGCC, CAMSAP1, CHAMP1, RAN, CARNMT1, H2AZ1, HEYL, USP36, CELSR1, RGPD6, SLC15A4, MKI67, BATF3, PRELID1, RAB24, RHOXF2, EZH1, RPS6KA3, PATZ1, FBXW5, DUSP7,
LEMD1, MKNK1, MOB3C, GPX1, H2AB2, ERLIN1, ANPEP, POMGNT2, UBTD2, APBA1, SAP30, GRIN3B, STAU2, NRCAM, CDK4, NT5C3A, SFMBT1, PIEZO1, ZFR2, KCND3, THOC7, GAB2, IRX2, KLHL11, ANKRD10,
MEGF9, FRA10AC1, GNPTAB, DUSP4, KRABD3, SQSTM1, RAP2B, NCOR2, RBX1, ZSCAN5A, IGSF3, RTN2, LOC102724560, NBPF10, LRRC75A, C1QL1, ELMO1, TEAD4, MCRIP1, HTR7, PRIMA1, ASPG, ASH1L, MSTO1, XPO6,
MBNL3, CDK11B, GLRX2, CSTB, SFRP5, TMEM253, CACNB1, EHMT2, GXYLT1, TPPP, ARMC6, TAPT1, HOXC8, STAU1, LONP1, NOC4L, TEX9, PGM2L1, ERO1A, GAREM1, ZNF503, RUVBL1, EEFSEC, CADPS, TMTC4,
SLC6A8, ITIH5, PRKACB, MAFA, TM9SF3, WBP4, TTLL12, TESK1, PER3, DDX19B, AARS1, SELENON, SPATA2L, PAOX, LSM14B, OMA1, CDC37, DIP2A, SVIL, SLC9A3, CASP3, PUDP, RPRML, PER1, CTNNAL1,
MMP28, RAP1GAP, NSFL1C, ARRB1, TNIP2, ZNF280B, CCNK, TMEM185B, COMMD3-BMI1, SLC26A1, ZBTB14, ADAMTS10, SLC17A7, HES4, PDF, BRCC3, CRAMP1, NUCKS1, PTCHD1, SLC36A4, LRP11, ATAD3A, SYNGR1, LRIG3, ARL3,
SFXN2, KDM1B, TPMT, COPRS, NAIF1, TMEM54, AHI1, PNMA6A, CACNG3, BHLHE41, GALNT18, GLT8D1, SCGB3A1, LIM2, KCNK17, CT45A8, TEX10, EPHB1, SCGB1D1, TERT, CDON, FKBP1A, RNASEH1, MBD4, INO80,
RDX, MACROD1, POLR2E, TIMM21, CXCL12, USP13, GNPDA1, RGS9BP, CXADR, PPIL6, ALDH18A1, CAPRIN1, ATP5ME, SOX4, FRMD3, CEP72, HCFC1, CBX2, KCNG1, MINDY4, CLIP2, LRRC24, WNT10A, GCSH, BCLAF1,
TSPAN5, LOC100288966, RYK, KLF14, RGS11, SEMA5A, FRMD4B, ZNF280D, ACTR10, SMIM29, FST, CIMIP2C, PPP2R5A, ZNF813, SMARCD3, NPIPA2, KLHL14, CDC42BPB, LPCAT4, TMEM201, CHRM4, DIPK1B, AJAP1, NCAPG2, FGF3,
CPAMD8, CXCL16, TMCC3, SIAH2, SPG7, ANKRD11, GPR12, GSAP, CHUK, CPSF4, RAB20, TIGD2, MIXL1, FAM78B, ANKS6, CPNE7, HMGCL, SOBP, AQP5, SEC63, PDE10A, RRP1B, RBBP8NL, CSNK1G2, TBC1D32,
MTMR12, NAB2, ENTPD4, MED15, CAMKV, ZIC2, FHIP1A, C8G, IQSEC1, TMEM132D, MAP4K3, H2AZ2, FOXP4, PPFIA1, GSC2, DENND1A, C1D, HELZ2, DZIP1L, PALM, SH3D19, ARVCF, RBMY1J, MPZ, ZNF732,
CEP95, PTGR3, BCL10, ARGLU1, BUB1B-PAK6, KLF2, PPP1R12C, NKAIN3, SF3A2, TANC2, RAD21L1, CYBA, CSK, PTPRK, TMEM120A, H3C13, EEA1, CA10, NMT2, TEAD2, PPIC, PCSK1N, CSNK2A2, SNAP29, TMEM250,
SSX2IP, CBX4, PROK2, IRX4, PNMA3, EPHB2, ICMT, SMAD7, SMKR1, DGKI, ZDHHC11B, DENND5A, CAMK1D, ZNF768, B3GNT9, CTDP1, PTGER4, DLL1, PDLIM3, PHF12, NTSR2, MAPK11, POLR3H, FAM111B, VCP,
NAPSA, ADCY5, DNMT3A, SNAPC4, HECTD3, PLEC, FADS6, RIMS2, TEX2, FXR2, PTPRS, USP34, SEMA7A, RBM15, MCC, WNT9A, SLC12A4, CHCHD4, CCDC6, ZCCHC2, TLX3, SHISA2, RRM2B, BMPR2, SGTB,
MYO5B, MXRA7, CCDC93, QRICH2, LSM14A, LAMA5, PUS7, PI4KA, ZBTB22, FAF1, LRCH2, TIMM13, MTHFD1L, DDX51, FAM240C, MIMS1, RNMT, RFFL, LHX6, BEX2, DDHD1, PNMA6E, PITPNB, SAV1, ELAVL3,
RHPN2, HOXA11, LMO1, NEMP2, OAZ2, KPNA5, TCF15, KANK2, SIN3A, SPTSSA, RASAL2, WNT7A, NCAPD3, SNX3, BLTP2, GRID2IP, MYLK3, POTEB3, RASGRF1, PIP5K1C, CNTN4, KLF16, TENM4, GJA3, TUB,
ANKRD60, USP49, NOM1, PIM2, NCOA3, XPNPEP1, FASN, ZBTB12, AXIN2, USP37, CNOT9, PTGES2, ZBED1, DHRSX, CYB5R3, ZNF808, SEC22C, RICTOR, MSL2, DDX59, POLA2, MSLN, AVPR2, PDIA3, MED16,
ADCY2, SSBP2, FAM81A, KANK3, PPIP5K1, DUSP13B, SLC16A10, QKI, MANEAL, ASB13, LAP3, SLC4A11, ATXN2L, CHRM1, MYL9, CEP43, PHF21A, PPP6R1, MRC2, RHOA, LIN54, HNRNPL, FAM47E-STBD1, GNA11, TLR5,
B4GALNT4, CBX6, CSNK1G1, GDF10, TNFRSF13C, TRPM7, FOXO3, ZNF511-PRAP1, SOX8, LMF1, CKAP5, AUH, SLC45A3, STK32C, CCDC57, VIPR2, ADAR, MSMO1, COPG2, VAV3, ZBTB17, ALS2CL, ENO1, COL23A1, ZNF445,
LCN8, SPTB, TMEM171, ZNF70, FNDC4, WNT6, DOCK11, SETD3, DHX9, RBM4B, SOX7, GNB1L, RTL10, HSBP1L1, NCOA2, HMGA1, SAMD11, ATL2, RTN4RL1, ABHD12, MDGA2, FAM13A, CAMK2G, TUBB2A, TBL2,
SLC22A15, HMGB2, GLS2, ANP32A, CD320, PAQR9, PITPNM2, RGS19, OPRL1, VEZF1, BNC2, GOLGA3, INSYN2A, FRRS1L, CIMIP3, SPIN2B, AKAP10, IVNS1ABP, PEAK1, SH2D5, ICAM5, SRD5A1, NSUN2, EHBP1L1, FBXW4,
SDK2, TK1, AFMID, ELL2, DDTL, C3, TMEM119, NPR2, FAT1, FAM76B, SH3RF3, MAD1L1, FAM120A, SLC5A7, CYRIA, NXPH4, DRAP1, TYSND1, NHSL1, ZNF511, PROC, FOXO6, CYBC1, COMMD7, ABHD17A,
CACNB4, HS3ST6, SHOX2, SPESP1-NOX5, DIRAS1, RBMY1B, ACAA1, POLR2J, ADGRG2, RABGAP1L, ELOB, ABCB6, NLRP2B, NINJ1, RALGDS, KDELR2, PLXNB2, SCN3B, CYTH1, FANK1, DHX32, KCNE5, DMAC2L, PPP4R3A, SLC44A2,
CLDND1, ADD2, FYTTD1, FBXO42, SZRD1, HCST, LIN9, WEE2, DENND11, CEP170B, CDC42EP4, R3HDM2, KCNIP2, BCL11A, XPNPEP3, HMGCS1, MEMO1, EPOR, B3GAT1, HACD1, ECPAS, ASIC1, ZNF557, MBD3L3, GPR139,
HID1, BMP3, XYLT2, SRSF4, RGMA, TEX22, SNX25, NGF, EBF3, ZNF146, KLHL29, FBXO15, RIC1, BAG1, IRS2, ELL, DNM1, PGAM2, MSL3, SLC12A7, LOC390937, KCTD11, ZNF239, PHRF1, SQLE,
CKB, DCAF1, RXRG, PNPLA3, MCM7, REEP2, PPP1R2, RPS6KA5, UBE2R2, FAM135B, RRAD, TMEM200B, RAB11FIP1, RNF145, LRRC42, ANKRD40, DCTN1, APOO, KATNAL1, ZNF777, PANK1, DMXL2, ATP5PD, AXIN1, EXOSC6,
ALYREF, SUMO2, ADGRB2, PLIN5, FAM168B, MMACHC, GPC1, INTS12, GDF11, TMEM25, VPS54, TENT5A, ZNF704, JMJD8, MRPS35, NAT9, SLC38A12, SETD2, ARFGEF2, TOX, PAQR7, MPRIP, ACSL6, FLII, ENTPD5,
BBOF1, TSR3, MTUS1, LNX2, MPC1, LINGO1, EFS, ANKS1B, ATRX, UBXN6, SLC25A51, NAP1L4, SCMH1, SH3GL1, ANK1, WDR86, DAPK3, LHX3, IRF2BPL, TMEM43, DIPK2A, DBN1, GTF2A1, PRKD3, EIF5A2,
CSNK1D, GRM8, CAMSAP3, PRKAR2A, DYNLT2B, GSK3A, CPNE2, GNPTG, MPST, RNF157, ADAP1, DENND2D, OSER1, STK40, KLF10, SHC2, ANKH, LRRC26, ZNF16, HNRNPA1, CBX5, FAM220A, SMIM10L3, NRARP, EGLN1,
AIFM2, NKX3-2, LRRC47, AK6, MYCL, TZMP1, SLC8A3, FBRSL1, NUDT3, GATD1, RC3H1, TDRP, TEX261, GDNF, ASAP3, SPTBN4, GPR143, SHROOM2, LGR4, FBXL20, KLF4, BMP2K, MYO18A, DTX1, ATP6V1A,
EPHA2, THSD7A, SRP68, WDR1, TRAM2, TUBB4B, PRKAR1B, CLTCL1, CD99, FAM171A2, MAZ, PIK3CB, PROCA1, LRRK1, UBIAD1, CASTOR2, VPS26B, ZNF148, AUNIP, SPON2, PSIP1, SETX, LRATD2, PARD6B, NECAB3,
GFPT1, MOV10L1, COX6A2, FBXO30, RNF24, MBD5, HRAS, CHTF18, CARD19, ARC, SLC35E2B, PCNT, KRI1, NOP56, CYB561, TMEM151A, ADCY6, CACNA2D2, GPR157, PPA1, DELE1, CHRAC1, NHP2, CLCN7, PRDM15,
PHYHIP, KPNA1, LMNTD2, IQCC, NCAM2, WFDC5, USP4, SERBP1, RAI2, SLC30A3, PLA2G6, LYSMD2, TMOD2, SYNGAP1, TREX2, INSR, ACSL4, NLGN2, TRAM1, GPR158, SYNE3, RSBN1, DVL2, SLC25A25, DHRS13,
CATSPERQ, DHCR24, ELOVL1, PTGER1, TMEM61, CEP104, SLC41A2, OXCT2, LARP4B, KCNQ2, DAGLA, MYH9, CCDC92B, CTCFL, UPF2, COTL1, TMEM248, ITGB1BP1, TCTA, CDT1, ERG28, CDIP1, JAKMIP1, ZZZ3, SCAF1,
SLF2, EEPD1, ANKRD18B, ZNF780B, TNFSF4, EMILIN3, ALKAL2, WDR81, IL11, GADD45B, ZC3H12A, LRRC14, RECQL4, ARFGAP2, KCNG3, ZCCHC14, VAMP3, FXYD7, ZNF529, ADISSP, SMPD2, CIAO3, ANXA11, NFYA, TBX2,
RHEB, VPS28, MAD2L2, PNPLA5, PHKA1, ATXN3, GMDS, PCBD1, MCUR1, KYAT1, VGLL3, SDC4, DCLK3, EMC6, CDK6, NR0B1, WDFY3, ERRFI1, URGCP-MRPS24, ALKBH4, LRWD1, POU3F3, TLCD2, ZNF318, TIMP2,
GAS7, RP9, BBS9, USP24, ZDHHC14, FA2H, ALKBH5, BEND7, ARF3, PKMYT1, PLIN4, ERCC6L, IGFBP7, TCF7L2, PITPNM1, PCYT2, EID1, GALNTL6, PSMG1, LDLR, TEX15, COA8, ST3GAL1, TP73, KIF25,
GCNA, TNFRSF25, CCDC186, AK3, NKAIN1, TMIE, SIK2, FOXD3, PACS1, PKDCC, BOD1, BCL7B, ANKRD36B, MSANTD2, ZMAT3, DTNB, SMIM39, P4HB, KCTD21, TRIM17, ANKRD30BL, PODXL2, DOC2B, KCNK5, HOXD1,
KPNA4, DALRD3, MYBBP1A, YDJC, FNDC10, YRDC, HACL2, REL, SMAGP, CHEK2, DLL3, NRBP2, PCDHA4, BCOR, PCNX2, C1QL2, C1QTNF12, ODAD2, PLEK2, NCALD, ZNF703, PLEKHA7, BTBD1, BLMH, PCSK7,
ASXL3, CPEB2, SIPA1L3, FANCE, ADAM33, PPDPF, RAB36, METTL26, CDCP1, ATP4B, HOOK1, GRIFIN, CHLSN, WDR27, NHEJ1, ACOT7, NR2C1, FGD5, LAMP2, GTF2H5, SERAC1, GPR176, SYPL1, NUMBL, ABCB10,
APOLD1, MMP23B, LZTS1, CSRNP2, UBE2J2, ATE1, NPLOC4, FGF11, ZNF12, PLCB2, PGAM5, SELENOW, AKT3, FAR2, OGFOD3, KIF21B, NKX2-4, PACSIN2, FOXL2, DHX15, ADGRB1, ZNF513, RTP5, MEGF11, GSC,
SUSD6, AMBRA1, RMND5A, SMCHD1, SLC7A4, ABI1, NRG4, TMEM266, USP6NL, PRR20E, ADGRB3, ZMIZ2, SP9, DPPA2, PDCD5, HOXA13, ST13, NALCN, FAM181B, MSANTD3-TMEFF1, AP4M1, TRPV4, GLB1L2, CDC50A, GOLM1,
RELB, MZT2A, TANGO2, PDCD2, B3GALT6, PRKAG2, UBE2E2, UNCX, LRFN5, DYRK1B, FHOD1, E2F8, SMARCA1, SMIM44, ONECUT1, GPR155, LATS1, BTBD9, ALOX15, RAB6B, PRG2, PHC2, BOLA3, ZFAND2A, MTA2,
DLGAP2, AURKAIP1, FSTL4, TRPM5, CHST14, SKA3, MRPL57, MCTP1, EBNA1BP2, TXN2, ZNF566, TCF25, JPH1, PIK3R1, MEF2D, MARCHF5, FTH1, DONSON, COPZ2, ZNF555, DSTYK, LEF1, DOCK4, NINL, BPNT2,
IQSEC2, SLC35D3, FIGNL1, SNTA1, FEM1C, WASF1, SMIM1, STARD9, FLNA, DHRS4L2, GABRD, EPB41L3, STRN4, TTLL1, CKS2, LRRC59, LRCH1, APP, ANKRD13B, RNF149, NMNAT3, NPAS4, KCNS2, POLK, FBXL15,
GRIP2, BORCS8, FBP1, RHOD, ZNF471, CEP112, SH3BP2, R3HDM4, INSM2, CREG1, MEGF6, SLC35D4, CARD16, PRTN3, POU6F1, ADIRF, HAPLN4, ABCD3, BAHD1, PROKR2, WDSUB1, MPC2, ESRRG, AIFM3, KCNA1,
IZUMO4, GYS1, CHKB, PHF1, SERINC5, SPPL3, KIF26B, EPHA6, PLPP4, TMEM141, GAS1, HES6, UXT, FBXO36, SNAI3, MAN1B1, BRF1, CDKN2A, ATP5F1D, FGF18, UPF1, QDPR, RIMS3, RAD17, MAP3K5,
EPHB6, BAZ1B, TCF19, CCHCR1, ZNF362, CA2, LOXL4, TP53INP1, AK8, TLCD4-RWDD3, RAB11FIP4, GOLT1A, TMEM238, DOCK1, STIL, EEF1AKMT2, ADGRA3, DHFR, ZSWIM6, SFR1, RTBDN, NGB, GPRIN3, SCAI, MAPK8IP2,
WAPL, PDCD6, PRDM14, UBE2S, MAP3K14, ACSL1, LINGO2, ID2, YES1, STARD7, TBC1D5, DOCK9, ACAP2, RXRB, HAGH, RFTN1, PDZD11, NWD2, FOXE1, CNN3, FGR, KIAA0040, ZNF622, PGRMC2, CDK20,
SLC25A33, COL11A2, APOB, TALDO1, FOXF1, PNMA6F, PRDM12, MELTF, EFNA2, ADAM11, BEAN1, HOOK2, ZNF747, NTAQ1, STAC2, HPS1, GUCY1A2, SHISA9, CPEB3, FN1, NEURL4, MKRN1, SESTD1, TASOR, BSN,
HR, IRGQ, ZDHHC20, ADGRL3, MED14, PRICKLE2, MXD3, SNX5, TSHZ3, TONSL, ZNF281, FAHD1, CRTAC1, PLXNA2, MAPK12, SYNCRIP, HDGFL2, FBN1, ZC3HAV1L, ELOVL7, ACOD1, TUBA1B, CEP57, LYSMD3, PCID2,
ASCC2, TRIO, CASKIN1, TMEM223, SLC1A2, KCNA3, ADAMTS8, MINK1, YY1AP1, GNG13, GRIPAP1, SCX, ADI1, TMBIM6, COL7A1, DYNLT1, PPP2R5C, ZNF329, TULP1, CCDC71L, CLASP2, DBNDD1, CDKN2C, CYP2U1, AGPAT2,
RIOX2, ABHD15, NRTN, XPO4, ITGB2, DRC4, TTC21B, PLPPR3, NT5DC3, NEXMIF, YIPF2, TIMM29, SYNJ2, PRUNE2, SBK1, TMEM65, SEMA6B, ASCL2, PTPN9, FBH1, ZFP36, KL, MAML3, HDAC4, TMEM88,
ARHGEF11, ANKRD16, COL18A1, EIF3J, DESI2, YWHAB, TAF9, TP53BP2, SEPHS1, BLVRB, DEAF1, SCARF2, ZFP36L2, ANKRD33B, GID4, PHACTR3, SIK3, NFKBIA, SLC35D1, ZNF846, ENKD1, CPSF7, SDHAF2, KNDC1, IRX1,
RTF2, MTDH, ARMC7, GBE1, KMT2B, RPS2, DIDO1, GFUS, PDZRN3, HENMT1, SLC7A2, ADAMTS20, EXOC2, RWDD2A, COX5B, BOLA2B, YPEL1, GRSF1, HLCS, NRN1, PIK3R5, KEAP1, HEG1, LMTK1, TKT,
TMEM256, PMF1-BGLAP, RUNX1T1, TMEM200C, EXPH5, MSRB1, DEXI, FBXL8, IFIT5, PABPC4, TEX30, YAE1, TDRD10, SHE, PRXL2C, RPAP3, SPG21, CHKA, RAD23B, CIMAP1D, SLC35B2, KMT2D, TRPV3, PDLIM7, CD151,
CMC4, MAOB, FOSL1, DDAH2, QTMAN, KIF22, MTNAP1, DFFB, CASKIN2, ENOPH1, ZNF571, TLCD3A, KLK6, ULK2, IQANK1, SLC16A11, KREMEN2, ZNF717, ETNK2, SMARCA4, SLC45A4, GMIP, INSL3, TSEN54, MRPS34,
RBKS, CEP83, CMTR2, MCOLN3, RAB3B, SIM2, ZSCAN1, PCGF3, GSG1L, LAMC1, CCDC88C, DIPK1A, COBL, CAND1, THUMPD1, TTC33, KCNK13, TNIK, EGFLAM, CFL2, BTG3, SFMBT2, RRAS, NTN3, BMP8B,
TMTC1, HSP90AA1, TMEM52, LCNL1, PGGHG, LONRF2, ADCYAP1R1, ULK3, FANCA, OTUB2, IL13, EBPL, ELAVL1, CACNG4, MTA1, DLK2, PRB2, ZFP14, PRKX, NIPBL, ZFYVE21, HMGA2, CYB5A, MAPT, SKP1,
MICALL2, THAP7, SLC12A6, PDE4C, CPSF3, DIP2C, APAF1, IKBIP, EP400, TRIM37, MIDN, TGFBRAP1, PRR12, NAF1, ZDHHC24, ICAM1, LY6H, SLC6A9, MAPK3, SOCS4, INO80C, SYNRG, CUX1, SLAIN2, GADD45A,
TAX1BP3, MAP4, ARHGAP17, MCM6, TSPY2, SLC25A21, NTF3, CT45A7, LTB4R, CIDEB, TRAPPC5, RAI1, COX18, ZNF322, ANG, HACE1, XKR6, ACVR1, TNFRSF10B, TMX4, SSU72, NDUFAB1, SUSD4, TMED4, DIPK1C,
MIMS2, ELMOD1, HIP1, PREX1, RIC8A, TIMCC, TMEM243, AGO4, MYBPC2, PSCA, ATL3, ZBTB45, CD164, HERC1, ATOSB, WRAP73, UROS, GMPR, TRIM36, SYNJ1, TXNDC16, LYAR, ZBTB49, UBP1, CENPU,
TXLNB, POTEF, FUOM, HAGHL, TAMM41, FKBP9, CARS1, CAPN7, IBA57, RSAD2, NEDD4, FBXO45, TMEM259, ABHD11, PDLIM1, ARHGAP20, CASP2, GBX2, EVL, SLC6A20, GRIA3, PFN4, U2SURP, PFKFB3, SLC35E1,
EIF4E1B, SNCB, CNNM3, PYGL, AKAP17A, NEIL2, SLC6A17, ATG9B, MCF2L, SLC30A1, MORN1, HSF4, ZMYM6, BMP2, AMER2, APPBP2, MSL3B, LRRC4, CCNE2, MED19, RBM24, COMMD5, EXOC8, PAQR4, ZMYND15,
B3GNT4, USP8, PITRM1, EDC3, TPM1, PTPRN, POLRMT, MAP6, CELF5, ZNF784, TCEA3, YIF1A, USPL1, SLC6A16, AURKA, CSTF1, PAWR, TTBK1, SERPINB9, MROH1, PPP4R2, TRAP1, HEXD, TBC1D10B, MYL11,
RNF32, ADAD2, DAGLB, SFRP1, TNS3, HLA-C, KCNK12, TCF7, SH2D3A, GHITM, OTUD1, SPOPL, SFXN3, ZNF653, STRN, SLC22A23, KCNQ1, GJB2, DUX4, PPP2R5E, ZBTB39, DDX6, TMEM237, DLEU7, ERICH1,
MMD2, CDK13, CTAG1B, PRR14L, KPTN, PTCH2, MOB1A, STAT3, PTGES3, SMG6, MBOAT7, TSEN34, PSD4, PHC3, KLHL2, SLC2A8, RAB4A, LAD1, PIP5KL1, PHLPP1, ZNF382, ANO9, ECHDC2, UBE2N, NUP98,
PGAP2, ARPC5L, RPL35, CD55, LMNB2, FECH, MAN1A1, MAGI3, FAM246A, COLEC11, SIGMAR1, TPPP3, HERC4, GOPC, ZSCAN29, NBPF14, NEUROG2, TIRAP, PSMD12, AP1S2, TEX38, OTOP1, BARX1, RNF130, MEF2B,
BORCS8-MEF2B, AAGAB, PLPP1, TMEM275, B4GALT6, VOPP1, NRROS, PIGX, DHRS12, POLR2J2, GRB2, SHISA7, RARRES2, ANKRD63, EPHA5, RAP1GDS1, PKP3, TMEM41B, CDKN2D, SPATA24, VKORC1L1, ARPIN-AP3S2, PIDD1, PARS2, KIAA0753,
TXNDC17, TFCP2, ZNF277, CCDC68, TAF4, PHGDH, SS18, DTD1, BEX3, EIPR1, IL10RA, SAMD4A, PSME4, ACYP2, MIEF2, GPR135, ERI3, WFDC1, NBPF15, TUBA1C, TUBA1A, NXPH3, NR2F6, WIPI2, VAC14,
CDC40, ISM1, MCFD2, TMEM215, UPP2, NMUR1, ZIM2, PEG3, PKDREJ, PHKA2, KCNB2, TSPAN10, CLIC4, SDK1, USP35, PRDX5, ZNF337, UBL3, AK5, SLC1A1, NEMF, PTAR1, TMEM181, LRRC56, CENPVL3,
CENPVL2, HSPA1A, CCDC60, RAPH1, YWHAE, SLC6A4, FOXP2, ELF2, DPF2, ADAMTS7, CBX3, DUSP5, CNTFR, STARD13, FOXA3, MOB3B, RPL13A, KLF3, GALNT9, MMEL1, RMI1, ZNF850, FLT4, MSH3, SLC44A4
